Transcription factor: E2F6 (E2F transcription factor 6)
Species: Homo sapiens
Database: ChEA3 tissue library, lymphatic
Content: genes co-expressed with the factor in samples of this tissue

Co-expressed genes (300):
EXT2 SLC25A12 FKBP7 TRAPPC13 ZBTB47 SPA17 SDCBP DRC10 HOXD8 CTNNAL1 NAE1 ZFYVE21 DCTN2 KLHDC1 EIF2B3 EVC2 CTHRC1 PALM2AKAP2 UROD HFM1 AP2M1 GSTP1 AC002985.3 ATP5MF-PTCD1 HS3ST2
ZNF34 PAM KCNQ4 GET3 ATP6AP2 FAM229B PACSIN3 MEIS3 TM9SF3 OPTN RP11-343C2.11 TDRD10 RAB2A ATOH8 RIOK2 NEK11 THYN1 FUBP3 CIDEA RTF2 KIF7 TCEAL9 NMNAT3 FAIM2 FAM13C
TMEM59 RCAN2 RP11-793H13.10 AAMP TRIP10 MON1A MKX TTLL11 SLN MFGE8 LGALS12 RPGR EBF3 PSMC3IP SLC35A1 BOLA3 RGS11 RP11-578F21.6 MYOZ1 ADM PTTG1IP TMEM43 TRMT61B CRIP2 IFT46
TRDN PDIA6 ZNF833P COX7A2 OSMR TOR1AIP1 PFN4 STRN3 VCP VIT EXTL2 SLC25A3 GEM ARPC4-TTLL3 HECTD2 FGF16 NRBP1 ZFP37 EPHA2 DYNC1I1 FHL3 MRPL39 RARRES2 RNF130 S100A6
CD81 LGI4 CHRDL1 IRX6 CCDC47 NMB COPS2 ENOX1 EIF2D HMGN5 ROBO3 STOML2 ME3 RNF25 MRPS22 P3H3 PRMT1 MYL6 RP11-146E13.5 TNNT3 RP5-874C20.8 RHOC LXN RADIL DEFB124
HYAL3 MRPL47 TFPT FANCE RASGEF1C SLC44A3 CTSF COX7A1 TH RP11-730G20.2 CFAP46 SCYL1 FRMPD4 GUK1 INMT-MINDY4 LA16C-60H5.7 PTS MCF2 SYN1 MAP7D1 RP11-497J7.2 VDAC3 SELENOS MPP2 SNCG
PABPN1L FABP4 EPO PTPRN RP11-296A16.1 SPMIP6 GLYATL2 EIF1 FBXO8 WASHC3 PRIMPOL TRIP6 TMED1 UQCRC1 ALKAL2 CLU SLC4A1AP AMPD1 PRDX5 HPGDS MYL2 KLHL13 AC007192.4 ASIP MFN2
EBF4 FHL1 AIMP1 ALKBH3 PCGF2 TGFB1I1 SLC6A9 DCTN1 WDR1 TRPM3 IGHV5-51 LRRC23 ZNF282 NTHL1 ATRIP BST2 FAM131A RNF167 PGC RNF112 MMP14 BCCIP PKD2 HTRA2 GGT5
C7 FAM149A DNAAF11 KCTD5 POLB EIF4G1 UBE2M MAPRE3 PMF1-BGLAP TMEM132C RAB3IL1 MORN2 RNF122 MBIP YRDC TRIM9 ZSCAN20 PPP2R1A BAG2 KCNK2 NCAPH2 RABAC1 PPIB TEX264 INTS14
TBX15 ALS2 ARMCX1 DDX47 RNF19B S100A9 FBLN1 CAP2 IGLV8-61 TMIGD3 SERPINF1 XPNPEP2 MTIF3 SPATA18 SLC27A3 TRAV16 PDZRN3 C3 ARHGEF10 NHEJ1 PLOD1 PLCD3 CRELD2 RAB23 PSME1
DDOST BUD31 SEC24D TMEM255A RABGEF1 MED24 ITSN1 MRPL17 OSGIN2 ACTR1A MANBAL ZNF222 TMEM219 CCDC124 SNRPD2 PLEKHA4 SNX4 CALCOCO2 DHX40 PSME3 ACTN2 ADGRB3 CHURC1-FNTB AZIN2 HDDC2
TOE1 PTPRA ZFPM2 ATN1 CAMLG GNA14 RRBP1 VASP TM6SF1 INTS10 PCGF1 ITPKC SHB ARHGEF37 GPX4 SV2A TFB2M ST3GAL4 MISO1 CUTC PEX3 MYF6 SLC4A3 RPS16 C8orf88
